microRNA set: Endogenous sterols
Species: Homo sapiens
Database: miEAA, miRPathDB Reactome mature

microRNAs (3):
- hsa-miR-647
- hsa-miR-7160-3p
- hsa-miR-7702
